Gene list: DG(20:3(5Z,8Z,11Z)/20:5(5Z,8Z,11Z,14Z,17Z)/0:0)
Species: Homo sapiens
Database: Harmonizome dataset HMDB Metabolites of Enzymes
Link: http://www.hmdb.ca/metabolites/HMDB07462
Set type: metabolite
Association: protein-metabolite associations by manual literature curation
Measurement: association by literature curation

Genes (120):
AGK, AKAP13, ARAF, ARHGAP29, ARHGAP45, ARHGEF2, ARHGEF28, AWAT1, AWAT2, BRAF, CDC42BPA, CDC42BPB, CDC42BPG, CDIPT, CDS1, CDS2, CEL, CHN1, CHN2, CHPT1, CIT, DAGLA, DAGLB, DEF8, DGAT1,
DGAT2, DGAT2L6, DGKA, DGKB, DGKD, DGKE, DGKG, DGKH, DGKI, DGKK, DGKQ, DGKZ, GAL3ST1, GMIP, KSR1, KSR2, LIPC, LIPE, LIPF, LIPG, LPL, MOGAT1, MOGAT2, MOGAT3, MYO9A,
MYO9B, PCYT1A, PDZD8, PGS1, PITPNM1, PLCB1, PLCB2, PLCB3, PLCB4, PLCD1, PLCD3, PLCD4, PLCE1, PLCG1, PLCG2, PLCH1, PLCH2, PLCZ1, PLEKHM1, PLEKHM1P1, PLEKHM3, PLPP1, PLPP2, PLPP3, PNLIP,
PNLIPRP1, PNLIPRP2, PNLIPRP3, PNPLA2, PNPLA3, PNPLA4, PRKCA, PRKCB, PRKCD, PRKCE, PRKCG, PRKCH, PRKCI, PRKCQ, PRKCZ, PRKD1, PRKD2, PRKD3, RACGAP1, RAF1, RAPGEF2, RASGRP1, RASGRP2, RASGRP3, RASGRP4,
RASSF1, RASSF5, ROCK1, ROCK2, SGMS1, SGMS2, SNTG1, STAC, STAC2, STAC3, TNS2, TRPC3, TRPC6, TRPC7, UNC13A, UNC13B, UNC13C, VAV1, VAV2, VAV3
